positive regulation of cytogamy
Schizosaccharomyces pombe, Gene Ontology annotations

Any process that activates or increases the frequency, rate or extent of cytogamy.

Identifier: GO:7770079
Synonyms: up regulation of cytogamy; up-regulation of cytogamy; upregulation of cytogamy
Parent terms: is a positive regulation of cellular process; is a positive regulation of reproductive process; part of positive regulation of conjugation with cellular fusion
Regulates: positively regulates cytogamy
Aspect: biological process
Evidence codes: IMP mutant phenotype

Genes annotated directly (2):
- byr1 (MAP kinase kinase Byr1): involved in, IMP PMID:27798845
- map3 (pheromone M-factor receptor Map3): involved in, IMP PMID:27798845
